peptidyl-arginine 3-dioxygenase activity
Rattus norvegicus, Gene Ontology annotations

Catalyzes the reaction: 2-oxoglutarate + [protein]-L-arginine + O2 = [protein]-(3R)-3-hydroxy-L-arginine + CO2 + succinate.

Identifier: GO:0106157
Synonyms: L-arginine 3-hydroxylase activity
Parent terms: is a 2-oxoglutarate-dependent dioxygenase activity; is a catalytic activity, acting on a protein
Aspect: molecular function
Evidence codes: IBA biological aspect of ancestor; IEA electronic annotation; ISO sequence orthology; ISS sequence or structural similarity

Genes annotated directly (1):
- Kdm8 (lysine demethylase 8): enables, IEA; ISS; IBA; ISO
